BIOCARTA_FXR_PATHWAY
Homo sapiens, MSigDB 2026.2.Hs, BioCarta pathways

FXR and LXR Regulation of Cholesterol Metabolism

Members (7):
- LDLR (low density lipoprotein receptor)
- FABP6 (fatty acid binding protein 6)
- NR1H3 (nuclear receptor subfamily 1 group H member 3)
- NR1H4 (nuclear receptor subfamily 1 group H member 4)
- RXRA (retinoid X receptor alpha)
- ABCA1 (ATP binding cassette subfamily A member 1)
- NR0B2 (nuclear receptor subfamily 0 group B member 2)
